GO term: positive regulation of primary miRNA processing
Species: Mus musculus
Database: Gene Ontology annotations
Description: Any process that activates or increases the frequency, rate or extent of primary microRNA processing.
Identifier: GO:2000636
Synonyms: positive regulation of pri-miRNA processing; positive regulation of primary microRNA processing
Parent terms: is a positive regulation of miRNA processing; is a regulation of primary miRNA processing
Regulates: positively regulates primary miRNA processing
Aspect: biological process
Evidence codes: IEA electronic annotation; ISO sequence orthology

Genes annotated directly (2):
- Tgfb1 (transforming growth factor, beta 1): involved in, IEA; ISO
- Bmp4 (bone morphogenetic protein 4): involved in, IEA; ISO
